# Serotonin And Anxiety Related Events WP2140

Organism: Mus musculus
Source: Enrichr library WikiPathways 2024 Mouse
Set type: genes taking part in a curated pathway
Resource: https://www.wikipathways.org/

Genes (12):
- Arc (activity regulated cytoskeletal-associated protein)
- Htr1a (5-hydroxytryptamine (serotonin) receptor 1A)
- Crhr1 (corticotropin releasing hormone receptor 1)
- Ppp3ca (protein phosphatase 3, catalytic subunit, alpha isoform)
- Nlgn1 (neuroligin 1)
- Fos (Fos proto-oncogene, AP-1 transcription factor subunit)
- Grin2d (glutamate receptor, ionotropic, NMDA2D (epsilon 4))
- Crh (corticotropin releasing hormone)
- Plek (pleckstrin)
- Prkcb (protein kinase C, beta)
- Htr2c (5-hydroxytryptamine (serotonin) receptor 2C)
- Plcd4 (phospholipase C, delta 4)
